Flurbiprofen Action Pathway
Homo sapiens, SMPDB, Enrichment Map gene sets

Identifier: SMP0000697

Genes (29):
PLA2G4B, CYP4A11, PTGDS, ALOX15, ALOX12B, LTC4S, CYP2U1, PTGES, ALOX15B, PRXL2B, PTGS1, CYP4F3, LTA4H, GGT1, CBR1, AKR1C3, CYP2J2, CYP2E1, EPHX2, GPX1, ALOX5, CYP2B6, PTGIS, CYP4F2, TBXAS1,
ALOX12, CYP4F8, CYP2C8, PTGS2
